Set: TRIM3 human tf ARCHS4 coexpression
Species: Homo sapiens
Database: Enrichr library ARCHS4 TFs Coexp
Set type: genes whose expression correlates most with the named gene across public RNA-seq samples
Resource: http://amp.pharm.mssm.edu/archs4

Genes (299):
ABCA2, ABCC5, ABR, ACAP3, ADAM11, ADCY1, ADD1, ADGRB2, ADGRL1, AGAP3, ANAPC2, AP2A1, AP2A2, APBB1, APLP1, APP, ARHGAP35, ARHGEF25, ASPHD1, ASPNAT, ATN1, ATP13A2, ATP1A3, ATP2B2, ATP2B3,
ATP6V0A1, ATP6V0E2, ATP9A, ATXN7L3, B3GAT1, B4GALNT4, B4GAT1, BAIAP2, BAIAP3, BCL2L2, BMERB1, BRSK1, BRSK2, BSN, BTBD2, CA11, CADM3, CALM3, CAMK2B, CAMK2N1, CAMKK2, CAMTA2, CASKIN1, CASTOR3P, CDC42BPB,
CDK16, CDK5R1, CDK5R2, CELF3, CELSR3, CEND1, CEP170B, CHD3, CHD5, CHN1, CHST1, CIC, CKMT1B, CLIP2, CLIP3, CLPTM1, CLSTN1, CLSTN3, CNIH2, CNTNAP1, CPLX1, CPLX2, CRIP2, CRTC1, CTIF,
DAB2IP, DCTN1, DIRAS1, DIRAS2, DKK3, DLG4, DLGAP4, DNAJB2, DNAJC6, DNM1, DUSP8, DYNC1H1, DYNLL2, ENHO, ENO2, ENTPD6, EPB41L1, EPB41L3, EVI5L, FAIM2, FAM131B, FAM163B, FAM219A, GABARAPL1, GABBR1,
GABRD, GALNT9, GAS7, GDI1, GGT7, GIT1, GNA11, GNAO1, GNB1, GOLGA2P2Y, GPR162, GPSM1, GRIN1, GRIN2C, GRINA, GRM4, HCN2, HECTD4, HID1, HIP1R, HPCAL4, HSBP1, IGSF8, IQSEC1, IQSEC2,
IQSEC3, JPH3, JPH4, KCNC3, KCNJ9, KCNQ2, KIAA0513, KIF1A, KIF3C, KIF5A, KIFC2, KLC1, KLC2, KNDC1, L1CAM, LGI3, LINGO1, LMTK3, LYNX1, MADD, MAP1A, MAP1LC3A, MAP2K6, MAP3K10, MAP4,
MAP7D1, MAPK11, MAPK8IP1, MAPK8IP2, MAPK8IP3, MAPRE3, MAPT, MAST2, MCF2L, MDGA1, MEGF8, MGAT3, MGAT5B, MINK1, MSL2, MTCH1, MTCL2, MTSS2, MTURN, NACC2, NCDN, NCS1, NDFIP1, NDRG4, NFASC,
NGEF, NISCH, NLGN2, NPDC1, NPTXR, NRXN2, NSG2, NUMA1, NXPH3, NYAP1, OLFM1, PACS2, PACSIN1, PAFAH1B1, PALM, PCSK1N, PDZD4, PHYHIP, PI4KA, PIP4K2B, PIP5K1C, PITPNM3, PKD1, PLEKHG5, PLEKHM2,
PLPPR2, PLXNB2, PNMA8B, PODXL2, PPFIA3, PPFIA4, PPP1R12C, PPP2R2C, PPP2R5B, PRKAR1B, PRKCZ, PRR36, PRRC2B, PRRT2, PSD, PTOV1, RAB11FIP3, RAB3A, RAB6B, RALGDS, RAP1GAP, RBFOX2, RERE, RIMS3, RNF187,
RP11-12A20.4, RP5-1187M17.10, RPH3A, RTN1, RTN3, RUNDC3A, RUSC2, SBF1, SCAF1, SCAMP5, SEPTIN3, SEPTIN5, SEPTIN8, SEZ6L2, SGSM2, SH3GLB2, SIN3B, SLC12A5, SLC17A7, SLC22A17, SLC22A23, SLC25A22, SLC25A23, SLC4A3, SLC6A17,
SLC6A7, SLC8A2, SNAP25, SNCB, SNPH, SORBS3, SPTAN1, SPTBN2, SPTBN4, SRCIN1, SREBF2, STMN3, STX1A, STX1B, STXBP1, SULT4A1, SV2A, SYN1, SYN2, SYNGR1, SYP, SYT1, SYT7, TAOK2, TEF,
THRA, TLE5, TMEM132A, TMEM151A, TMEM151B, TMEM59L, TMEM63B, TMEM63C, TMEM94, TOM1L2, TP53INP2, TPPP, TSPYL4, TTBK1, TTC9B, TUBB2A, TUBB4A, UNC5A, VAMP2, WBP2, YWHAG, ZER1, ZMIZ2, ZNF19
